regulation of mitotic spindle assembly
Candida albicans SC5314, Gene Ontology annotations

Any process that modulates the frequency, rate or extent of mitotic spindle assembly.

Identifier: GO:1901673
Synonyms: regulation of spindle assembly involved in mitosis
Parent terms: is a regulation of mitotic spindle organization; is a regulation of spindle assembly
Regulates: regulates mitotic spindle assembly
Aspect: biological process
Evidence codes: IBA biological aspect of ancestor; IEA electronic annotation

Genes annotated directly (1):
- CAALFM_C702780WA (Ran guanyl-nucleotide exchange factor): acts upstream of or within, IEA | involved in, IBA
